Organism: Homo sapiens
Source: Harmonizome dataset CCLE Cell Line Proteomics
Set type: cell line
Association: gene-cell line associations by differential expression of genes across cell lines
Measurement: protein expression by mass spectrometry

Genes (313):
GNB1L, PPFIA3, NT5C2, COQ10B, TROAP, ATF6, CD274, NDRG1, UBIAD1, SLC9A7, CBLB, MX1, PITPNA, POM121C, MED20, METTL18, GLUD2, POC1B-GALNT4, LAMTOR3, KAT14, MUC1, OPHN1, SRSF7, TMUB1, CA13,
ELF2, TMEM222, ARHGEF28, INTS14, TFCP2, ZNF177, RAD54B, PIH1D1, AASDHPPT, CLDN6, JADE2, FAM111A, NFKBIE, TCAF2, TOR1AIP2, FHIP1B, ERCC5, CASP1, MRPL11, BGN, GPI, DNAJA1, ESYT2, SLIT2, DBN1,
IL17RA, CBX4, BCS1L, EPCAM, OAF, TMEM259, KCMF1, FASTKD1, KIFAP3, SMIM20, CPOX, MRPL38, TMX4, EMC1, GRHL2, SIRT3, TTYH3, PDCD4, ANKS1A, PRKCG, IL1RAP, HACD2, TK1, RPS3, PKHD1L1,
ELAC2, IMMT, ZDHHC3, TXNDC12, NSD3, DGCR8, NUDCD3, TAGLN2, GRB7, ANKRD31, ACAA2, CCDC91, TICRR, PET117, GNG4, SLC23A2, NCK1, AMOTL1, NCOA2, CD47, ARHGAP8, DCHS2, TNFRSF10D, TRIM26, CCDC85B,
RBM8A, SAP30L, EPHA2, ARHGAP21, IGHMBP2, AAGAB, OGFOD3, CPEB4, CMTM7, HPS5, UQCRQ, SSU72, RMDN1, MAP4, MXRA8, UBE2V1, CCDC57, SUV39H2, ASH1L, HELZ2, LCN2, MCM3, S100P, NOCT, PSMD3,
ANKRD13D, UGGT1, NIT1, ALCAM, MAX, MAPK6, NECTIN1, CPAP, HNRNPA1, G3BP2, PAX1, GLO1, CDC37, DEGS1, CELF1, HIVEP1, DNAJB4, PSMD4, TMPO, NSMAF, CHKA, SUPT6H, FNTB, COPZ1, ABI1,
RCE1, PEX19, ELL, PI4K2A, PSMD11, MRPS34, RRAGC, MRPL49, NAA20, EME1, CFAP100, ATP6V0D1, PPP3CC, SEC23B, ATP6V0A2, FAM120A, KBTBD11, PREPL, GTF3C4, SUB1, VBP1, TELO2, EPS15L1, RNF17, CCDC124,
TBC1D22B, POLDIP3, TFE3, RAP1B, AK4, CCDC25, TMEM135, KIFC1, BROX, KRAS, CDC73, RAB10, CGAS, CRYBG3, ARMCX3, DAB2, TMEM38B, ICMT, SNX29, LEMD3, CEP112, LPCAT3, FAM234B, ATP2B1, CLK1,
FAM133B, ALKBH2, CDC42BPA, DCP1A, ARHGAP39, FARP2, GPX2, ADCY5, ANO6, EPM2AIP1, CPNE5, SGO1, PRICKLE4, PRKAB1, LLGL1, TM9SF2, ZC3HC1, CTCF, S100A11, CANT1, SORD, FKBP1A, RPL4, CALD1, HEG1,
CRYBG2, STK36, TPRKB, PDLIM3, GPHRB, MAP4K4, EXD2, ETF1, RIOX2, CTSH, RAB15, RBPMS2, NFYB, MAP2K4, WDR89, PAGR1, TOM1L1, OAS2, FIG4, MCRIP2, SLC25A21, TUBGCP2, SPIN4, ARPC5L, NSRP1,
POLR2M, GALM, STARD3NL, SNAP25, RAD51C, TAPT1, KRI1, ZNF445, SCAI, H2AC18, CSRP3, PRR12, GDI1, PSMA5, TRPM4, SEC24C, MANBAL, AP5S1, COX19, RANBP17, DHCR24, SUCLG2, SRR, KRT7, MCL1,
COMT, SLC39A1, FMNL2, ENTR1, GOLGA7B, SNX19, CD38, CHAF1B, JUND, CIAO1, HPS3, IL13RA1, ERBIN, HMMR, MYCBP2, SLIT1, PHACTR2, KLF3, CADM1, TUBB4A, HMGCS2, RABIF, STAG2, SRSF3, ABHD4,
NRBP1, EPB41L1, SSR3, HBG1, MAPK1, NPC1, ITGB8, ARID3B, PCDHGC4, TXNDC11, POLR2A, MAGEA4, CDK11A

Gene list: DMS273_LUNG
Small Cell Lung Cancer cell line (Cancer Cell Line Encyclopedia)
Link: https://depmap.org/portal/cell_line/DMS273_LUNG
